Myeloid cell, Lung
Homo sapiens, CellMarker 2.0

Cell Ontology: CL:0000763
Papers: Human Lung Conventional Dendritic Cells Orchestrate Lymphoid Neogenesis during Chronic Obstructive Pulmonary Disease. American journal of respiratory and critical care medicine 2020 (PMID 32255375) | Single-cell transcriptome atlas of lung adenocarcinoma featured with ground glass nodules. Cell discovery 2020 (PMID 33083004) | COVID-19 immune features revealed by a large-scale single-cell transcriptome atlas. Cell 2021 (PMID 33657410)
Tissue: Lung
Condition: normal

Marker genes (4):
- FcεRI: experiment (PMID 32255375)
- CD1A (CD1a molecule): experiment (PMID 32255375)
- CST3 (cystatin C): experiment (PMID 33657410)
- LYZ (lysozyme): experiment (PMID 33083004, 33657410)
